increased bone mineral content
Mus musculus (genes given as human orthologs), Harmonizome dataset MPO Gene-Phenotype Associations

elevation in the amount (usually in grams/cm) of bone mineral divided by a bone-scanned area (Mammalian Phenotype Ontology, MP_0010123)

Link: http://www.informatics.jax.org/searches/Phat.cgi?id=MP:0010123
Set type: phenotype
Association: gene-phenotype associations from phenotyping studies of knockout mice
Measurement: association by various assays depending on phenotype

Genes (38):
ADAM17, AGER, AHCYL1, ANKH, B9D1, CBX6, CD14, CTNNB1, DSG1, EPB41L5, FGF23, FKBP11, FRZB, HDAC6, IL6ST, KLKB1, L3MBTL2, METTL24, MSTN, NOS1, NPTN, PDYN, PTPN3, PYY, RNF7,
SECISBP2, SETDB1, SIGLEC15, SNAP47, SPNS2, TCIRG1, TLR4, TMEM64, TNFAIP1, TYROBP, USH1C, WDR37, XYLB
